copper ion transmembrane transport
Homo sapiens, Harmonizome dataset GO Biological Process Annotations

The directed movement of copper cation across a membrane. (Gene Ontology, GO_0035434)

Link: http://amigo.geneontology.org/amigo/term/GO:0035434
Set type: biological process
Association: gene-biological process associations from curated gene annotations
Measurement: association by literature curation

Genes (7):
- ATOX1 (antioxidant 1 copper chaperone)
- ATP7A (ATPase copper transporting alpha)
- ATP7B (ATPase copper transporting beta)
- CCS (copper chaperone for superoxide dismutase)
- SLC11A2 (solute carrier family 11 member 2)
- SLC31A1 (solute carrier family 31 member 1)
- SLC31A2 (solute carrier family 31 member 2)
